Organism: Homo sapiens
Source: MSigDB 2026.2.Hs, GO biological process

Members (211):
AEBP2, ARB2A, ARB2BP, ASB7, ATF7IP, ATRX, AUTS2, BAHD1, BAP1, BAZ1A, BAZ2A, BAZ2B, BCOR, BCORL1, BEND3, BMI1, C19orf84, CBX1, CBX2, CBX3, CBX4, CBX5, CBX6, CBX7, CBX8,
CDK1, CDK2, CDKN2B-AS1, CDYL, CENPV, CFDP1, CSNK2A1, CSNK2A2, CSNK2B, DAXX, DDX4, DNMT1, DNMT3A, DNMT3L, DOT1L, DYRK1A, E2F6, EED, EHMT1, EHMT2, ELANE, EPOP, ERI1, ERI2, ERI3,
EZH1, EZH2, FKBP6, G2E3, H1-0, H1-2, H1-9P, H2AB1, H2AB2, H2AB3, H2AC1, H2AC11, H2AC12, H2AC13, H2AC15, H2AC16, H2AC17, H2AC18, H2AC19, H2AC20, H2AC21, H2AC25, H2AC4, H2AC6, H2AC7,
H2AC8, H2AJ, H2AL3, H2AP, H2AX, H2AZ1, H2AZ2, HAT1, HDAC1, HDAC2, HDAC3, HDAC8, HELLS, HMGA2, HMGB1, HNRNPK, HNRNPU, HP1BP3, JARID2, KAT8, KDM2B, KDM5A, KMT2A, KMT2D, KMT5A,
L3MBTL1, L3MBTL2, LBR, LCOR, LMNA, LMNB1, LMNB2, LOXL2, LRIF1, MACROH2A1, MACROH2A2, MAEL, MAX, MBD1, MBD2, MBD3, MBD3L1, MBD3L2, MBD3L2B, MBD3L3, MBD3L4, MBD3L5, MECOM, METTL3, MGA,
MORC2, MOV10L1, MPHOSPH8, MTF2, MTHFR, NRDE2, PADI4, PARTICL, PCGF1, PCGF2, PCGF3, PCGF5, PCGF6, PHC1, PHC2, PHC3, PHF1, PHF19, PHF2, PHF8, PIWIL1, PIWIL2, PIWIL4, PPHLN1, PPM1D,
PRDM16, PTENP1-AS, RB1, RBBP4, RBBP7, RBM15, RBM15B, RESF1, RIF1, RING1, RLIM, RNF2, RRP8, RSF1, RYBP, SCMH1, SETD7, SETDB1, SETDB2, SIN3A, SIRT1, SIRT2, SIRT6, SKP1, SMARCA1,
SMARCA2, SMARCA4, SMARCA5, SMARCAD1, SMCHD1, SMYD5, SNAI1, SPEN, SPIN1, SPOCD1, SPTY2D1, SUV39H1, SUV39H2, SUZ12, TASOR, TDRD1, TDRD12, TDRD3, TDRD5, TDRD9, TEX15, TFDP1, TNP1, TNRC18, TPR,
TRIM28, TRIP12, UBR2, UBR5, UHRF1, YAF2, YTHDC1, ZNF304, ZNF512, ZNF512B, ZNFX1

Gene list: GOBP_HETEROCHROMATIN_ORGANIZATION
heterochromatin organization
Exact source: GO:0070828
